Organism: Homo sapiens
Source: KEA3, mentha library
Content: binding partners from mentha

Interacting proteins (7):
PTPN6, PKM, PTPN11, VAV3, IKBKG, PTPN1, GRB2

Kinase: ROS1 (ROS proto-oncogene 1, receptor tyrosine kinase)
